WP_10Q11_21Q11_23_COPY_NUMBER_VARIATION_SYNDROME
Homo sapiens, MSigDB 2026.2.Hs, WikiPathways

10q11 21q11 23 copy number variation syndrome

Exact source: WP5352

Members (61):
- ARHGAP22 (Rho GTPase activating protein 22)
- ATF2 (activating transcription factor 2)
- BAZ1B (bromodomain adjacent to zinc finger domain 1B)
- BCL2 (BCL2 apoptosis regulator)
- BMAL1 (basic helix-loop-helix ARNT like 1)
- BMP2 (bone morphogenetic protein 2)
- BMPR1A (bone morphogenetic protein receptor type 1A)
- BMPR1B (bone morphogenetic protein receptor type 1B)
- C10orf53 (chromosome 10 open reading frame 53)
- C10orf71 (chromosome 10 open reading frame 71)
- CDH1 (cadherin 1)
- CHAT (choline O-acetyltransferase)
- CLOCK (clock circadian regulator)
- CUL5 (cullin 5)
- DDX21 (DExD-box helicase 21)
- DEK (DEK proto-oncogene)
- DLD (dihydrolipoamide dehydrogenase)
- DLST (dihydrolipoamide S-succinyltransferase)
- DRGX (dorsal root ganglia homeobox)
- EIF4ENIF1 (eukaryotic translation initiation factor 4E nuclear import factor 1)
- ELK1 (ETS transcription factor ELK1)
- ELOA (elongin A)
- ERCC5 (ERCC excision repair 5, endonuclease)
- ERCC6 (ERCC excision repair 6, chromatin remodeling factor)
- ERCC8 (ERCC excision repair 8, CSA ubiquitin ligase complex subunit)
- FAM170B (family with sequence similarity 170 member B)
- FRMPD2 (FERM and PDZ domain containing 2)
- GDF5 (growth differentiation factor 5)
- HSF1 (heat shock transcription factor 1)
- HSF4 (heat shock transcription factor 4)
- ITCH (itchy E3 ubiquitin protein ligase)
- JUND (JunD proto-oncogene, AP-1 transcription factor subunit)
- KDM4D (lysine demethylase 4D)
- LRRC18 (leucine rich repeat containing 18)
- MAPK8 (mitogen-activated protein kinase 8)
- MEN1 (menin 1)
- MIR4294 (microRNA 4294)
- MYBBP1A (MYB binding protein 1a)
- MYO1C (myosin IC)
- NEO1 (neogenin 1)
- NLRP3 (NLR family pyrin domain containing 3)
- NOG (noggin)
- OGDHL (oxoglutarate dehydrogenase L)
- PARG (poly(ADP-ribose) glycohydrolase)
- PCNA (proliferating cell nuclear antigen)
- RGMB (repulsive guidance molecule BMP co-receptor b)
- RIF1 (replication timing regulatory factor 1)
- SF3B1 (splicing factor 3b subunit 1)
- SIRT1 (sirtuin 1)
- SIRT6 (sirtuin 6)
- SLC18A3 (solute carrier family 18 member A3)
- SMAD1 (SMAD family member 1)
- SMAD5 (SMAD family member 5)
- SMAD9 (SMAD family member 9)
- SMARCA5 (SNF2 related chromatin remodeling ATPase 5)
- SMARCB1 (SWI/SNF related BAF chromatin remodeling complex subunit B1)
- SMARCC2 (SWI/SNF related BAF chromatin remodeling complex subunit C2)
- TMEM273 (transmembrane protein 273)
- UVSSA (UV stimulated scaffold protein A)
- VSTM4 (V-set and transmembrane domain containing 4)
- WDFY4 (WDFY family member 4)
